# glycolipid binding (GO:0051861)

Organism: Homo sapiens
Source: miEAA, GO Annotations indirect mature

microRNAs (86):
- hsa-miR-129-5p
- hsa-miR-4465
- hsa-miR-7851-3p
- hsa-miR-8485
- hsa-miR-125b-5p
- hsa-miR-6718-5p
- hsa-miR-1297
- hsa-miR-877-3p
- hsa-miR-646
- hsa-miR-6776-5p
- hsa-miR-2467-3p
- hsa-miR-373-3p
- hsa-miR-5681b
- hsa-miR-3934-5p
- hsa-miR-371b-5p
- hsa-miR-21-5p
- hsa-miR-330-3p
- hsa-miR-27a-5p
- hsa-miR-125a-3p
- hsa-miR-182-5p
- hsa-miR-1262
- hsa-miR-4435
- hsa-miR-203b-5p
- hsa-miR-6742-3p
- hsa-miR-372-5p
- hsa-miR-4470
- hsa-miR-3924
- hsa-miR-588
- hsa-miR-382-5p
- hsa-miR-519d-5p
- hsa-miR-1273h-3p
- hsa-miR-374c-5p
- hsa-miR-26a-5p
- hsa-miR-371a-5p
- hsa-miR-6131
- hsa-miR-4755-3p
- hsa-miR-616-5p
- hsa-miR-3668
- hsa-miR-140-5p
- hsa-miR-3529-3p
- hsa-miR-590-5p
- hsa-miR-1228-3p
- hsa-miR-6736-5p
- hsa-miR-548s
- hsa-miR-4460
- hsa-miR-329-3p
- hsa-miR-5692a
- hsa-miR-378g
- hsa-miR-4659b-3p
- hsa-miR-6768-3p
- hsa-miR-3678-3p
- hsa-miR-373-5p
- hsa-miR-7-5p
- hsa-miR-6843-3p
- hsa-miR-4701-5p
- hsa-miR-619-3p
- hsa-miR-212-5p
- hsa-miR-647
- hsa-miR-6842-3p
- hsa-miR-381-3p
- hsa-miR-548an
- hsa-miR-4659a-3p
- hsa-miR-196a-5p
- hsa-miR-640
- hsa-miR-495-5p
- hsa-miR-484
- hsa-miR-3187-3p
- hsa-miR-764
- hsa-miR-8078
- hsa-miR-6875-3p
- hsa-let-7c-3p
- hsa-miR-33a-5p
- hsa-miR-26b-5p
- hsa-miR-1468-3p
- hsa-miR-5697
- hsa-miR-4701-3p
- hsa-miR-7852-3p
- hsa-miR-655-3p
- hsa-miR-4484
- hsa-miR-33b-5p
- hsa-miR-4778-3p
- hsa-miR-3663-5p
- hsa-miR-1224-3p
- hsa-miR-6813-3p
- hsa-miR-362-3p
- hsa-miR-6848-3p
